GO term: nucleosome assembly
Species: Xenopus laevis
Database: Gene Ontology annotations
Description: The aggregation, arrangement and bonding together of a nucleosome, the beadlike structural units of eukaryotic chromatin composed of histones and DNA.
Identifier: GO:0006334
Synonyms: nucleosome modeling
Parent terms: is a nucleosome organization; is a protein-DNA complex assembly; part of chromatin organization
Aspect: biological process
Evidence codes: IEA electronic annotation; ISS sequence or structural similarity

Genes annotated directly (1):
- spty2d1.S (SPT2 chromatin protein domain containing 1 S homeolog): acts upstream of or within, ISS

Genes annotated directly: acts upstream of or within, IEA (19):
h1-0.L h1-0.S h1-10.S h1-6.L h1-8.L h1-8.S kat6a.S macroh2a1.L macroh2a2.L macroh2a2.S nap1l1.L nap1l1.S nap1l4.S set.L set.S shprh.S tspyl2.L tspyl2.S XB5900552.L
